lipoxin
Homo sapiens, Harmonizome dataset GeneRIF Biological Term Annotations

Set type: biological term
Association: gene-biological term associations from literature-supported statements describing functions of genes
Measurement: association by literature curation

Genes (13):
ABCC4 ALOX15 ALOX5 ANXA1 CMKLR1 CXCL8 ESR2 FPR2 GPR32 ICAM1 RHOA SCGB1A1 VEGFA
